microtubule
Caenorhabditis elegans, Gene Ontology annotations

Any of the long, generally straight, hollow tubes of internal diameter 12-15 nm and external diameter 24 nm found in a wide variety of eukaryotic cells; each consists (usually) of 13 protofilaments of polymeric tubulin, staggered in such a manner that the tubulin monomers are arranged in a helical pattern on the microtubular surface, and with the alpha/beta axes of the tubulin subunits parallel to the long axis of the tubule; exist in equilibrium with pool of tubulin monomers and can be rapidly assembled or disassembled in response to physiological stimuli; concerned with force generation, e.g. in the spindle.

Identifier: GO:0005874
Synonyms: microtubuli; microtubulus
Parent terms: is a polymeric cytoskeletal fiber; part of microtubule cytoskeleton
Child terms with annotated genes: spindle microtubule (36); cytoplasmic microtubule (28); microtubule end (9)
Aspect: cellular component
Evidence codes: IBA biological aspect of ancestor; IC inferred by curator; IDA direct assay; IEA electronic annotation; ISS sequence or structural similarity

Genes annotated directly (18):
- mec-17 (Alpha-tubulin N-acetyltransferase 1;N-acetyltransferase domain-containing protein): colocalizes with, IC PMID:20829795 | located in, IEA
- mec-12 (Detyrosinated tubulin alpha-3 chain): is active in, IBA | located in, IDA PMID:9885292; IEA
- klp-18 (Kinesin motor domain-containing protein): is active in, IBA | located in, IDA PMID:12937278
- lis-1 (Lissencephaly-1 homolog): located in, IDA PMID:15331665
- ska-3 (Spindle and Kinetochore-Associated protein homolog): located in, IDA PMID:23085020
- kbp-4 (KNL (kinetochore null) Binding Protein): located in, IDA PMID:17129783
- spdl-1 (Spindly-like protein spdl-1): located in, IDA PMID:18936247
- noca-1 (Non-centrosomal microtubule array protein 1): located in, IDA PMID:26371552
- ndc-80 (Kinetochore protein ndc-80): located in, IDA PMID:17129783
- spd-1 (Protein regulator of cytokinesis 1): located in, IDA PMID:15458647
- tpxl-1 (TPX2 domain-containing protein): located in, IDA PMID:21572421
- him-10 (Kinetochore protein Nuf2 homolog): located in, IDA PMID:17129783
- kbp-3 (Kinetochore-binding protein 3): located in, IDA PMID:17129783
- ska-1 (SKA complex subunit 1): located in, IDA PMID:23085020
- ebp-2 (Calponin homology domain-containing protein): located in, IDA PMID:16054029
- ben-1 (Tubulin beta chain): is active in, IBA | located in, IEA; ISS PMID:2592410
- tppp-1 (Tubulin polymerization-promoting protein homolog): colocalizes with, IBA
- ani-1 (Anillin-like protein 1): located in, IDA PMID:21737681

Genes annotated directly: is active in, IBA (21):
- C06C3.3 (Doublecortin domain-containing protein)
- drp-1 (Dynamin-1-like protein drp-1)
- dyn-1 (Dynamin)
- eat-3 (Dynamin-like GTPase OPA1, mitochondrial)
- gasr-8 (uncharacterized protein)
- klp-11 (Kinesin-like protein)
- klp-12 (Kinesin-like protein klp-12)
- klp-13 (Kinesin-like protein)
- klp-15 (Kinesin motor domain-containing protein)
- klp-19 (Kinesin-like protein klp-19)
- klp-20 (Kinesin-like protein klp-20)
- klp-4 (Kinesin motor domain-containing protein)
- klp-6 (Kinesin-like protein)
- klp-7 (Kinesin-like protein)
- mtcl-1 (Girdin)
- osm-3 (Osmotic avoidance abnormal protein 3)
- rpi-1 (Protein rpi-1)
- unc-104 (Kinesin-like protein unc-104)
- unc-116 (Kinesin heavy chain)
- W07G1.1 (Doublecortin domain-containing protein)
- zen-4 (Kinesin-like protein)

Genes annotated directly: is active in, IBA | located in, IEA (16):
- maph-1.1 (Microtubule-associated protein homolog maph-1.1)
- maph-1.2 (Microtubule-associated protein futsch)
- maph-1.3 (Microtubule-associated protein futsch)
- mec-7 (Tubulin beta-1 chain)
- tba-1 (Tubulin alpha chain)
- tba-2 (Tubulin alpha-2 chain)
- tba-4 (Tubulin alpha chain)
- tba-5 (Tubulin alpha chain)
- tba-6 (Tubulin alpha chain)
- tba-7 (Tubulin alpha chain)
- tba-8 (Tubulin alpha-8 chain)
- tba-9 (Tubulin alpha chain)
- tbb-1 (Tubulin beta chain)
- tbb-2 (Tubulin beta-2 chain)
- tbb-4 (Tubulin beta-4 chain)
- tbb-6 (Tubulin beta chain)

Genes annotated directly: located in, IEA (5):
atat-2, pals-37, tbg-1, Y19D2B.1, zyg-9

Complexes and other annotated entities (2):
- Ska1 complex: located in, IDA PMID:23085020
- Ndc80 complex: located in, IDA PMID:17129783

Further genes annotated to more specific terms (43):
air-2 zyg-8 efhc-1 dnc-2 tac-1 cls-3 ptrn-1 rmd-3 dli-1 rod-1 ify-1 T19C3.4 apr-1 cfap-20 dyrb-1 dhc-1 rmd-2 lin-5 T08G11.3 rmd-1 ebp-1 bmk-1 cdc-14 maph-9 ric-8
dnc-1 F33H2.6 cls-1 rec-8 C16C8.18 F54A3.2 H03A11.2 sup-35 cls-2 saps-1 ebp-3 efa-6 air-1 czw-1 che-12 rmd-6 pph-6 dyf-1
